Set: positive regulation of G1/S transition of mitotic cell cycle
Species: Homo sapiens
Database: Harmonizome dataset GO Biological Process Annotations 2025
Description: Any cell cycle regulatory process that promotes the commitment of a cell from G1 to S phase of the mitotic cell cycle. (Gene Ontology, GO_1900087)
Link: http://amigo.geneontology.org/amigo/term/GO:1900087
Set type: biological process
Association: gene-biological process associations from curated gene annotations
Measurement: association by literature curation

Genes (34):
- FGF10 (fibroblast growth factor 10)
- ADAM17 (ADAM metallopeptidase domain 17)
- SASS6 (SAS-6 centriolar assembly protein)
- EIF4G1 (eukaryotic translation initiation factor 4 gamma 1)
- AKT1 (AKT serine/threonine kinase 1)
- AIF1 (allograft inflammatory factor 1)
- KMT2E (lysine methyltransferase 2E (inactive))
- STIL (STIL centriolar assembly protein)
- RDX (radixin)
- RGCC (regulator of cell cycle)
- MTBP (MDM2 binding protein)
- LSM10 (LSM10, U7 small nuclear RNA associated)
- CCNE2 (cyclin E2)
- CDK10 (cyclin dependent kinase 10)
- EGFR (epidermal growth factor receptor)
- RRM2 (ribonucleotide reductase regulatory subunit M2)
- UBE2E2 (ubiquitin conjugating enzyme E2 E2)
- CCND3 (cyclin D3)
- STOX1 (storkhead box 1)
- DDX3X (DEAD-box helicase 3 X-linked)
- CPSF3 (cleavage and polyadenylation specific factor 3)
- CCNE1 (cyclin E1)
- MBLAC1 (metallo-beta-lactamase domain containing 1)
- RRM1 (ribonucleotide reductase catalytic subunit M1)
- CCND2 (cyclin D2)
- ADAMTS1 (ADAM metallopeptidase with thrombospondin type 1 motif 1)
- ANKRD17 (ankyrin repeat domain 17)
- CCND1 (cyclin D1)
- RPTOR (regulatory associated protein of MTOR complex 1)
- CDC6 (cell division cycle 6)
- PLCB1 (phospholipase C beta 1)
- TFDP1 (transcription factor Dp-1)
- LSM11 (LSM11, U7 small nuclear RNA associated)
- CPAP (centrosome assembly and centriole elongation protein)
